Organism: Saccharomyces cerevisiae S288C
Source: Gene Ontology annotations
Aspect: molecular function
Evidence codes: EXP inferred from experiment; IEA electronic annotation

Genes annotated directly (1):
- UGA2: enables, EXP PMID:25092794; IEA

GO term: succinate-semialdehyde dehydrogenase (NADP+) activity
Catalysis of the reaction: succinate semialdehyde + NADP+ + H2O = succinate + NADPH + 2 H+.
Identifier: GO:0036243
Parent terms: is a succinate-semialdehyde dehydrogenase [NAD(P)+] activity; is a aldehyde dehydrogenase (NADP+) activity
